Visceral angiomatosis
Homo sapiens, Enrichr library DisGeNET

Set type: genes associated with a disease
Resource: https://www.disgenet.org

Genes (15):
- VHL (von Hippel-Lindau tumor suppressor)
- ACVRL1 (activin A receptor like type 1)
- ENG (endoglin)
- GDF2 (growth differentiation factor 2)
- FGFR2 (fibroblast growth factor receptor 2)
- TEK (TEK receptor tyrosine kinase)
- PIK3CA (phosphatidylinositol-4,5-bisphosphate 3-kinase catalytic subunit alpha)
- IDH2 (isocitrate dehydrogenase (NADP(+)) 2)
- FGFR1 (fibroblast growth factor receptor 1)
- SMAD4 (SMAD family member 4)
- KRAS (KRas proto-oncogene, GTPase)
- PTH1R (parathyroid hormone 1 receptor)
- IDH1 (isocitrate dehydrogenase (NADP(+)) 1)
- PTEN (phosphatase and tensin homolog)
- AKT1 (AKT serine/threonine kinase 1)
